Organism: Macaca mulatta
Source: Gene Ontology annotations
Aspect: molecular function
Evidence codes: IBA biological aspect of ancestor; IEA electronic annotation

Genes annotated directly (2):
- PABPC4: enables, IEA; IBA
- ZC3H14 (zinc finger CCCH-type containing 14): enables, IEA; IBA

Genes annotated directly: enables, IBA (5):
A0A1D5QGV1, PABPC5, PAN3, RBMS1, RBMS2

Genes annotated directly: enables, IEA (9):
FMR1, LARP4, DDX1, PPIE, EIF4A3, ELAVL4, HNRNPU, PABPC3, DDX3X

Genes annotated directly: enables, IBA; IEA (8):
PABPC1L2B KHDRBS1 PABPC4L PABPN1L PABPC1 RBMS3 PABPC1L KHDRBS2

GO term: poly(A) binding
Binding to a sequence of adenylyl residues in an RNA molecule, such as the poly(A) tail, a sequence of adenylyl residues at the 3' end of eukaryotic mRNA.
Identifier: GO:0008143
Synonyms: poly(A) binding, within an RNA molecule; poly(rA) binding; poly-A binding; polyadenylate binding
Parent terms: is a poly-purine tract binding
